GO term: negative regulation of vesicle fusion
Species: Macaca mulatta
Database: Gene Ontology annotations
Description: Any process that stops, prevents, or reduces the frequency, rate or extent of vesicle fusion.
Identifier: GO:0031339
Synonyms: down regulation of vesicle fusion; down-regulation of vesicle fusion; downregulation of vesicle fusion
Parent terms: is a negative regulation of organelle organization; is a regulation of vesicle fusion; is a negative regulation of transport
Regulates: negatively regulates vesicle fusion
Child terms with annotated genes: negative regulation of SNARE complex assembly (2)
Aspect: biological process
Evidence codes: IEA electronic annotation

Genes annotated directly (1):
- ABHD17A (abhydrolase domain containing 17A, depalmitoylase): involved in, IEA

Further genes annotated to more specific terms (2):
- PRRT2 (proline rich transmembrane protein 2)
- ANKRD27 (ankyrin repeat domain 27)
